KMS20 HAEMATOPOIETIC AND LYMPHOID TISSUE
Homo sapiens, Enrichr library Cancer Cell Line Encyclopedia

Set type: genes highly expressed in a cancer cell line relative to other lines
Resource: https://portals.broadinstitute.org/ccle/home

Genes (180):
LOC100287814, MSR1, CSMD1, RFX5, NR6A1, EVC2, TOR3A, SEMA4A, MUC15, SPATA31D1, CALML4, CLECL1, WNT10B, CD28, IGHV3-73, INSL3, NLRP7, DCAF4L2, PRRT3, PIM2, SLAMF7, HRC, ENAM, ELK4, ERN1,
COL4A3, ULK4, CRTC2, HLA-DRB6, HAX1, INPP4A, SCAMP3, P2RY10, CLEC7A, C21orf91-OT1, HVCN1, ADAR, PANX3, CD48, CD74, GPR63, ICOSLG, ELL, FAM9B, ATP13A1, ARHGEF2, C5orf47, ANKRD26P3, FCRL2, PLEKHH3,
IL4I1, SPAG17, FAM133A, NLRP5, DENND4B, DNAJC5B, CCR2, LCNL1, IL23A, MAGEC3, CALN1, PATL2, IGKC, PRKD3, CEACAM21, LAIR2, CCR3, TRIM69, LAG3, GALNT8, CLEC1B, MAGEC1, MEI1, TXNDC11, PRDM1,
PKHD1L1, LOC284561, PSMA8, MTMR11, APOL3, ZC2HC1B, MAGEA10, ARMC2, FAM30A, MAPKAPK2, LIME1, TENT5C, C5orf58, ZDHHC15, JCHAIN, DERL3, GPRC5D, TDRD5, STS, CAMKK2, LOC100506272, LAX1, HLA-DQA1, MYT1L, CPNE6,
BTLA, ZCWPW2, ITGB7, MYOM2, SPANXA2-OT1, OLAH, LOC100507462, IL12RB1, PASD1, EIF2AK3, TUBA3C, GPR132, RNF34, MCL1, LOC286184, SSR2, IKBKE, RBM46, LOC339975, TRAF3IP3, CPXM2, LIN52, FMO3, PSTPIP1, LOC284749,
ARPC5L, GPRIN3, LILRB4, ZBBX, TBCEL, RAMP3, LOC100189589, CXCL10, SACS-AS1, LOC283867, TEC, LOC441601, LOC219347, TADA2B, NPL, PPP4R3C, LOC387895, TAAR9, RASGRP3, NPFFR2, ZBTB37, NFKB2, CBLN3, ENPP6, LINC00327,
MAGEC2, PLAC1, AVPR1A, CEL, SEC16B, IRF4, POGK, COL24A1, UBD, ANKFN1, GCDH, FAM209A, PBXIP1, ADGRE1, MZB1, ZDHHC18, TTTY5, JSRP1, DSCR4, ARHGAP30, SSR4, FBXO40, LY9, CEP350, SH2B2,
FAM218A, SLITRK2, HCRTR1, MAGEB1, TNFRSF17
